# Acute respiratory distress syndrome

Organism: Homo sapiens
Source: Enrichr library Rare Diseases AutoRIF ARCHS4 Predictions
Set type: genes associated with a disease
Resource: https://amp.pharm.mssm.edu/geneshot/

Genes (200):
ABCD1, ACP2, ACSL1, ADGRE2, ADORA2A, AMPD3, ANPEP, ANXA11, AP5B1, APOBR, AQP9, ARAP1, ARHGAP31, ARHGEF11, ARHGEF2, BCL3, C1QA, C1QC, C3AR1, C5AR1, CAPG, CASP5, CCR1, CCR5, CCRL2,
CD14, CD163, CD274, CD4, CD68, CEBPB, CEBPD, CHMP4B, CHST15, CREG1, CSF1R, CTDSP1, CTSA, CTSB, CTSD, CTSH, CTSS, CTSZ, CXCL16, CXCL3, CXCL8, CYBB, CYP27A1, DHX58, DRAM1,
EFHD2, EHBP1L1, EHD1, ELF4, ELL, EMILIN2, FCER1G, FCGRT, FLVCR2, FOSL2, FTH1, FTL, FURIN, GAA, GAK, GBP2, GK, GNAI2, GPR84, GRAMD1A, GRINA, GRN, HCK, HELZ2, HEXB,
HLA-A, ICAM1, IER3, IFI30, IFNGR2, IGF2R, IL10RA, IL13RA1, IL1B, IL1RN, IRAK2, ISY1-RAB43, ITGAX, KCNQ1, KHNYN, LACTB, LAMP1, LAPTM5, LGALS9, LILRB1, LILRB2, LILRB3, LILRB4, LILRB5, LITAF,
LRP10, LYN, MAN2B1, MAP2K3, MAPKAPK2, METRNL, MGAT1, MMP19, MMP9, MOB3C, MSC, MVP, MYO9B, N4BP1, NCF2, NFKB1, NFKB2, NFKBIE, NINJ1, NOD2, NPC2, NPL, NUCB1, OGFR, OSCAR,
PARP10, PARP12, PFKFB3, PIK3AP1, PIK3R5, PILRA, PIM3, PLAUR, PLEKHM2, PLEKHO2, PPP1R18, PRKCD, PSAP, PTGS2, PTPN1, RAB20, RAB35, RAB5C, RAB7B, RAPGEF1, RELB, RHOG, RIPK1, RNF19B, RXRA,
SBNO2, SDF4, SECTM1, SIGLEC1, SIGLEC9, SIRPA, SLAMF7, SLC15A3, SLC2A6, SLC43A2, SOCS3, SOD2, SPHK1, SPI1, SPSB1, SQOR, SRC, STAB1, STAT6, STK40, STX11, STXBP2, SUSD6, TAP1, TBC1D2B,
TCIRG1, TGOLN2, THEMIS2, TICAM1, TLR2, TLR8, TMBIM1, TMEM127, TNF, TNFAIP2, TNFRSF14, TNFRSF1A, TNFRSF1B, TNIP1, TOM1, TPP1, TRAF1, TRIM25, TYMP, TYROBP, UNC93B1, VASP, VSIG4, ZC3H12A, ZNF710
